# L-Adrenaline

Organism: Homo sapiens
Source: Probes & Drugs

Targets (8):
- ADRA2C (adrenoceptor alpha 2C): biochemical pActivity 7.35
- ADRB1 (adrenoceptor beta 1): biochemical pActivity 4.89
- ADRA1A (adrenoceptor alpha 1A): agonist; biochemical pActivity 5.0
- ADRB2 (adrenoceptor beta 2): biochemical pActivity 5.43
- ADRA2B (adrenoceptor alpha 2B): biochemical pActivity 7.35
- ADRA1D (adrenoceptor alpha 1D): agonist; biochemical pActivity 6.0
- ADRA2A (adrenoceptor alpha 2A): biochemical pActivity 7.35
- ADRA1B (adrenoceptor alpha 1B): agonist; biochemical pActivity 5.1
